Organism: Homo sapiens
Source: MSigDB 2026.2.Hs, GO cellular component

Members (112):
- CASP14 (caspase 14)
- CSNK1A1 (casein kinase 1 alpha 1)
- EPPK1 (epiplakin 1)
- FBF1 (Fas binding factor 1)
- GPER1 (G protein-coupled estrogen receptor 1)
- KRT1 (keratin 1)
- KRT10 (keratin 10)
- KRT12 (keratin 12)
- KRT13 (keratin 13)
- KRT14 (keratin 14)
- KRT15 (keratin 15)
- KRT16 (keratin 16)
- KRT17 (keratin 17)
- KRT18 (keratin 18)
- KRT19 (keratin 19)
- KRT2 (keratin 2)
- KRT20 (keratin 20)
- KRT23 (keratin 23)
- KRT24 (keratin 24)
- KRT25 (keratin 25)
- KRT26 (keratin 26)
- KRT27 (keratin 27)
- KRT28 (keratin 28)
- KRT3 (keratin 3)
- KRT31 (keratin 31)
- KRT32 (keratin 32)
- KRT33A (keratin 33A)
- KRT33B (keratin 33B)
- KRT34 (keratin 34)
- KRT35 (keratin 35)
- KRT36 (keratin 36)
- KRT37 (keratin 37)
- KRT38 (keratin 38)
- KRT39 (keratin 39)
- KRT4 (keratin 4)
- KRT40 (keratin 40)
- KRT5 (keratin 5)
- KRT6A (keratin 6A)
- KRT6B (keratin 6B)
- KRT6C (keratin 6C)
- KRT7 (keratin 7)
- KRT71 (keratin 71)
- KRT72 (keratin 72)
- KRT73 (keratin 73)
- KRT74 (keratin 74)
- KRT75 (keratin 75)
- KRT76 (keratin 76)
- KRT77 (keratin 77)
- KRT78 (keratin 78)
- KRT79 (keratin 79)
- KRT8 (keratin 8)
- KRT80 (keratin 80)
- KRT81 (keratin 81)
- KRT82 (keratin 82)
- KRT83 (keratin 83)
- KRT84 (keratin 84)
- KRT85 (keratin 85)
- KRT86 (keratin 86)
- KRT87P (keratin 87, pseudogene)
- KRT9 (keratin 9)
- KRTAP1-1 (keratin associated protein 1-1)
- KRTAP1-3 (keratin associated protein 1-3)
- KRTAP1-4 (keratin associated protein 1-4)
- KRTAP1-5 (keratin associated protein 1-5)
- KRTAP10-1 (keratin associated protein 10-1)
- KRTAP10-10 (keratin associated protein 10-10)
- KRTAP10-11 (keratin associated protein 10-11)
- KRTAP10-12 (keratin associated protein 10-12)
- KRTAP10-2 (keratin associated protein 10-2)
- KRTAP10-3 (keratin associated protein 10-3)
- KRTAP10-4 (keratin associated protein 10-4)
- KRTAP10-5 (keratin associated protein 10-5)
- KRTAP10-6 (keratin associated protein 10-6)
- KRTAP10-7 (keratin associated protein 10-7)
- KRTAP10-8 (keratin associated protein 10-8)
- KRTAP10-9 (keratin associated protein 10-9)
- KRTAP11-1 (keratin associated protein 11-1)
- KRTAP12-1 (keratin associated protein 12-1)
- KRTAP13-1 (keratin associated protein 13-1)
- KRTAP13-2 (keratin associated protein 13-2)
- KRTAP16-1 (keratin associated protein 16-1)
- KRTAP2-1 (keratin associated protein 2-1)
- KRTAP2-3 (keratin associated protein 2-3)
- KRTAP2-4 (keratin associated protein 2-4)
- KRTAP24-1 (keratin associated protein 24-1)
- KRTAP25-1 (keratin associated protein 25-1)
- KRTAP26-1 (keratin associated protein 26-1)
- KRTAP27-1 (keratin associated protein 27-1)
- KRTAP29-1 (keratin associated like protein 29-1)
- KRTAP3-1 (keratin associated protein 3-1)
- KRTAP3-2 (keratin associated protein 3-2)
- KRTAP3-3 (keratin associated protein 3-3)
- KRTAP4-1 (keratin associated protein 4-1)
- KRTAP4-11 (keratin associated protein 4-11)
- KRTAP4-12 (keratin associated protein 4-12)
- KRTAP4-16 (keratin associated protein 4-16)
- KRTAP4-2 (keratin associated protein 4-2)
- KRTAP4-3 (keratin associated protein 4-3)
- KRTAP4-4 (keratin associated protein 4-4)
- KRTAP4-5 (keratin associated protein 4-5)
- KRTAP4-6 (keratin associated protein 4-6)
- KRTAP4-8 (keratin associated protein 4-8)
- KRTAP4-9 (keratin associated protein 4-9)
- KRTAP5-11 (keratin associated protein 5-11)
- KRTAP9-2 (keratin associated protein 9-2)
- KRTAP9-3 (keratin associated protein 9-3)
- KRTAP9-4 (keratin associated protein 9-4)
- KRTAP9-6 (keratin associated protein 9-6)
- KRTAP9-7 (keratin associated protein 9-7)
- KRTAP9-9 (keratin associated protein 9-9)
- SACK1H (scaffolding CK1 anchoring protein H)
- TCHP (trichoplein keratin filament binding)

Gene list: GOCC_KERATIN_FILAMENT
keratin filament
Exact source: GO:0045095
